Organism: Mus musculus
Source: TFLink, small-scale evidence

Targets (1):
- Scgb3a1 (secretoglobin, family 3A, member 1): inferred by curator [TRRUST]; PMID 23826137, 29087512

Transcription factor: Hltf (helicase-like transcription factor)
